Relations of Homo sapiens GM2A in curated interaction databases, through Pathway Commons

GM2A interacts with ACTA2 (IntAct/BioGRID) [PMID 28514442, 33961781]; AGPAT1 (BioGRID) [PMID 33961781]; AIFM1 (BioGRID) [PMID 33961781]; AIRE (IntAct/BioGRID) [PMID 28514442, 33961781]; ATP6AP2 (BioGRID) [PMID 33961781]; CCDC51 (IntAct/BioGRID) [PMID 26186194, 28514442, 33961781]; CCNC (BioGRID) [PMID 33961781]; CCR1 (BioGRID) [PMID 33961781]; CDH1 (BioGRID) [PMID 25468996]; CERS3 (BioGRID) [PMID 33961781]; CFAP298 (IntAct/BioGRID) [PMID 26186194, 28514442]; CLIC1 (BioGRID) [PMID 31536960]; CRYZ (BioGRID) [PMID 31536960]; DDX19B (IntAct/BioGRID) [PMID 26186194, 28514442]; ECH1 (IntAct) [PMID 29426014]; ELAVL1 (BioGRID) [PMID 19322201]; EMC4 (BioGRID) [PMID 33961781]; ERCC3 (BioGRID) [PMID 33961781]; FTH1 (IntAct/BioGRID) [PMID 28514442]; GABARAPL2 (IntAct) [PMID 20562859]; GABPA (BioGRID) [PMID 33961781]; GID8 (IntAct/BioGRID) [PMID 27173435]; GMCL1 (IntAct/BioGRID) [PMID 26186194, 28514442]; GNB2 (BioGRID) [PMID 33961781]; GPLD1 (HPRD) [PMID 10752311].
GM2A interacts with GSKIP (BioGRID) [PMID 33961781]; GSTP1 (BioGRID) [PMID 31536960]; HEXA (BioGRID/HPRD) [PMID 9217013]; HNRNPA1 (BioGRID) [PMID 25324306]; HOXD3 (BioGRID) [PMID 33961781]; HSF2 (IntAct/BioGRID) [PMID 26186194, 28514442]; KIR3DS1 (IntAct/BioGRID) [PMID 26186194, 28514442, 33961781]; KLHL11 (BioGRID) [PMID 33961781]; L2HGDH (BioGRID) [PMID 26186194]; LAP3 (BioGRID) [PMID 31536960]; LCOR (IntAct) [PMID 35914814]; MBNL1 (BioGRID) [PMID 33961781]; MRM1 (BioGRID) [PMID 33961781]; NT5C1A (BioGRID) [PMID 33961781]; NUDT3 (BioGRID) [PMID 33961781]; OR2A4 (BioGRID) [PMID 33961781]; PCP4 (BioGRID) [PMID 33961781]; PDE4DIP (IntAct/BioGRID) [PMID 28514442, 33961781]; PHAF1 (BioGRID) [PMID 26186194]; PHF11 (BioGRID) [PMID 33961781]; PIGT (BioGRID) [PMID 33961781]; PINK1 (BioGRID) [PMID 33961781]; PLD2 (HPRD) [PMID 11672434]; POC5 (IntAct/BioGRID) [PMID 28514442, 33961781]; PRSS16 (BioGRID) [PMID 33961781].
GM2A interacts with PTDSS1 (BioGRID) [PMID 33961781]; RHBDD1 (BioGRID) [PMID 33961781]; RIPPLY3 (BioGRID) [PMID 33961781]; RTCA (BioGRID) [PMID 33961781]; SARAF (BioGRID) [PMID 33961781]; SF3A1 (IntAct/BioGRID) [PMID 28514442, 33961781]; SH2D3A (BioGRID) [PMID 33961781]; SINHCAF (IntAct/BioGRID) [PMID 28514442, 33961781]; SLC25A6 (BioGRID) [PMID 33961781]; SPR (BioGRID) [PMID 31536960]; SSBP4 (IntAct/BioGRID) [PMID 26186194, 28514442, 33961781]; SSUH2 (BioGRID) [PMID 33961781]; ST6GALNAC6 (BioGRID) [PMID 33961781]; ST7 (BioGRID) [PMID 33961781]; STX17 (BioGRID) [PMID 33961781]; TAF1 (BIND) [PMID 12808131]; TBC1D22B (IntAct/BioGRID) [PMID 28514442, 33961781]; TEFM (BioGRID) [PMID 33961781]; TGOLN2 (BioGRID) [PMID 35696571]; TREX2 (BioGRID) [PMID 33961781]; TSPAN6 (BioGRID) [PMID 33961781]; VNN2 (IntAct/BioGRID) [PMID 28514442, 33961781]; ZIC1 (IntAct/BioGRID) [PMID 28514442, 33961781].